# PCGF2

Organism: Homo sapiens
Source: Harmonizome dataset Pathway Commons Protein-Protein Interactions
Set type: interacting protein
Association: protein-protein associations from low-throughput or high-throughput protein-protein interaction data
Measurement: association by data aggregation

polycomb group ring finger 2. The protein encoded by this gene contains a RING finger motif and is similar to the polycomb group (PcG) gene products. PcG gene products form complexes via protein-protein interaction and maintain the transcription repression of genes involved in embryogenesis, cell cycles, and tumorigenesis. This protein was shown to act as a negative regulator of transcription and has tumor suppressor activity. The expression of this gene was detected in various tumor cells, but is limited in neural organs in normal tissues. Knockout studies in mice suggested that this protein may negatively regulate the expression of different cytokines, chemokines, and chemokine receptors, and thus plays an important role in lymphocyte differentiation and migration, as well as in immune responses. [provided by RefSeq, Jul 2008] (NCBI Entrez Gene Database, 7703)

Genes (141):
PPAN FER UBE2T UBE2I IGF2BP1 UBE2U UBE2E2 CD247 CTNNAL1 YWHAZ PCBP1 KHDRBS2 ERCC6 SETD2 UBE2Q2 NPM1 PHC1 CHD7 CSNK2B RING1 DGKZ PSMB7 HLF H4C6 LIG3
DIMT1 HMGN5 YWHAB RNF2 H2AC4 STAMBPL1 YTHDC2 FBL ZCCHC3 ELAVL1 KRI1 PHC3 HSPA1B SMC3 CSNK2A2 SAXO6 SPDEF GTPBP4 VHL PUM3 YWHAG RACK1 SMG1 RANGAP1 LMNA
RUVBL2 ILF3 RNF17 TMPO PCGF6 SCML1 LMNB1 HOXC9 PKHD1L1 CBX7 DCAF7 TPR CCDC158 RAD17 CSNK2A1 MOV10 BMI1 PDCD11 ALYREF WDHD1 TBP SLC25A5 ESCO2 OGA IGF2BP2
ILF2 HSF2 ZNF546 CBX6 UBE4A SFN KRR1 CENPF HSF1 PHC2 TSR1 NBN CHAMP1 BCLAF1 UBC UBR1 E2F6 PCGF5 USP11 ZNF717 USP20 CBX4 PCGF1 CBX2 TRIM28
PML UBA52 HNF4A YBX3 CBX8 H2BC1 CCND2 IGF2BP3 EED MKI67 EMD ZFR USP7 HSPA5 RYBP ABHD6 YBX1 GJB5 STAU1 SCMH1 SPAG9 ASAP1 NUCLEOLIN EGF H2BC3
KIF20B SPECC1 NOP2 YAF2 NFIL3 YY1 YWHAH YWHAQ LTV1 PCGF3 H1-1 RBCK1 SRBD1 YWHAE HIF1A EP300

Link: http://www.ncbi.nlm.nih.gov/gene/7703
